Organism: Homo sapiens
Source: Human Phenotype Ontology gene annotations

Genes with this phenotype in their diseases (29):
- AIP (AHR interacting HSP90 co-chaperone): Acromegaly (ORPHA:963, occasional)
- ATXN7 (ataxin 7): Spinocerebellar ataxia type 7 (ORPHA:94147, frequent)
- CNBP (CCHC-type zinc finger nucleic acid binding protein): Proximal myotonic myopathy (ORPHA:606, occasional)
- CTSH (cathepsin H): Narcolepsy type 1 (ORPHA:2073, frequent)
- DNAJC6 (DnaJ heat shock protein family (Hsp40) member C6): Young-onset Parkinson disease (ORPHA:2828, occasional)
- FTL (ferritin light chain): L-ferritin deficiency (OMIM:615604, 1/1)
- FXN (frataxin): Friedreich ataxia (ORPHA:95, frequent)
- GPR101 (G protein-coupled receptor 101): Acromegaly (ORPHA:963, occasional)
- HCRT (hypocretin neuropeptide precursor): Narcolepsy type 1 (ORPHA:2073, frequent)
- HLA-DQB1 (major histocompatibility complex, class II, DQ beta 1): Narcolepsy type 1 (ORPHA:2073, frequent)
- HLA-DRB1 (major histocompatibility complex, class II, DR beta 1): Narcolepsy type 1 (ORPHA:2073, frequent)
- HTRA2 (HtrA serine peptidase 2): Young-onset Parkinson disease (ORPHA:2828, occasional)
- LRRK2 (leucine rich repeat kinase 2): Young-onset Parkinson disease (ORPHA:2828, occasional)
- MFN2 (mitofusin 2): Autosomal dominant Charcot-Marie-Tooth disease type 2A2 (ORPHA:99947, occasional)
- MOG (myelin oligodendrocyte glycoprotein): Narcolepsy type 1 (ORPHA:2073, frequent)
- NEFL (neurofilament light chain): Charcot-Marie-Tooth disease type 1F (ORPHA:101085, occasional)
- P2RY11 (purinergic receptor P2Y11): Narcolepsy type 1 (ORPHA:2073, frequent)
- PARK7 (Parkinsonism associated deglycase): Young-onset Parkinson disease (ORPHA:2828, occasional)
- PINK1 (PTEN induced kinase 1): Young-onset Parkinson disease (ORPHA:2828, occasional)
- PODXL (podocalyxin like): Young-onset Parkinson disease (ORPHA:2828, occasional)
- PRKN (parkin RBR E3 ubiquitin protein ligase): Young-onset Parkinson disease (ORPHA:2828, occasional)
- PTPA (protein phosphatase 2 phosphatase activator): Parkinson's disease 25 (OMIM:620482, 1/4)
- SNCA (synuclein alpha): Young-onset Parkinson disease (ORPHA:2828, occasional)
- SPTAN1 (spectrin alpha, non-erythrocytic 1): neuronopathy, distal hereditary motor, autosomal dominant 11 (OMIM:620528, 1/1)
- SYNJ1 (synaptojanin 1): Young-onset Parkinson disease (ORPHA:2828, occasional)
- TNFSF4 (TNF superfamily member 4): Narcolepsy type 1 (ORPHA:2073, frequent)
- UCHL1 (ubiquitin C-terminal hydrolase L1): Young-onset Parkinson disease (ORPHA:2828, occasional)
- VPS13C (vacuolar protein sorting 13 homolog C): Young-onset Parkinson disease (ORPHA:2828, occasional)
- ZNF365 (zinc finger protein 365): Narcolepsy type 1 (ORPHA:2073, frequent)

Genes in whose patients this phenotype was looked for and not seen (1):
- CHCHD2 (coiled-coil-helix-coiled-coil-helix domain containing 2): Parkinson disease 22, autosomal dominant (OMIM:616710, 0/12)

Phenotype: Restless legs
An irresistible urge to move the legs, usually accompanied by unpleasant sensations deep within the limbs. Symptoms typically begin or worsen during periods of rest or inactivity, are most pronounced in the evening or at night, and are temporarily relieved by movement such as walking or stretching. The disturbance often interferes with the initiation or maintenance of sleep.
Identifier: HP:0012452
Synonyms: Restless legs syndrome; Tachyathetosis
Parent terms: is a Akathisia; is a Abnormal movement during sleep
